respiratory epithelium
Homo sapiens, TISSUES (Jensen lab), knowledge channel; confidence from 1 to 5

Epithelium of the respiratory portion of the bronchial tree.

Identifier: BTO:0000419
Parent terms: is a epithelium; part of bronchoalveolar system
Child terms with annotated genes: nasal mucosa (8); tracheal epithelium (3); lung epithelium (5); bronchiolar epithelium (1); tracheobronchial epithelium (5)
Aspect: BrendaTissueOBO

Genes annotated directly: confidence 4, UniProtKB-RC (22):
- AKAP14 (A-kinase anchoring protein 14)
- ATG9A (autophagy related 9A)
- BPIFA1 (BPI fold containing family A member 1)
- BPIFB1 (BPI fold containing family B member 1)
- DEFB103A (defensin beta 103A)
- DEFB103B (defensin beta 103B)
- DHRS9 (dehydrogenase/reductase 9)
- DNAH11 (dynein axonemal heavy chain 11)
- DNAH7 (dynein axonemal heavy chain 7)
- DNAH9 (dynein axonemal heavy chain 9)
- GADD45A (growth arrest and DNA damage inducible alpha)
- LCN1 (lipocalin 1)
- MUC5AC (mucin 5AC, oligomeric mucus/gel-forming)
- MUC5B (mucin 5B, oligomeric mucus/gel-forming)
- NOS2 (nitric oxide synthase 2)
- P2RY2 (purinergic receptor P2Y2)
- PLEKHB1 (pleckstrin homology domain containing B1)
- S100A12 (S100 calcium binding protein A12)
- SCNN1A (sodium channel epithelial 1 subunit alpha)
- SCNN1D (sodium channel epithelial 1 subunit delta)
- UGT2A1 (UDP glucuronosyltransferase family 2 member A1 complex locus)
- WWC2 (WW and C2 domain containing 2)
